GO term: purine nucleoside metabolic process
Species: Escherichia coli K-12
Database: Gene Ontology annotations
Description: The chemical reactions and pathways involving one of a family of organic molecules consisting of a purine base covalently bonded to a sugar ribose (a ribonucleoside) or deoxyribose (a deoxyribonucleoside).
Identifier: GO:0042278
Synonyms: purine nucleoside metabolism
Parent terms: is a nucleoside metabolic process; is a purine-containing compound metabolic process
Child terms with annotated genes: purine nucleoside catabolic process (7); purine nucleoside interconversion (1); purine nucleoside biosynthetic process (7); purine deoxyribonucleoside metabolic process (2); purine ribonucleoside metabolic process (10)
Aspect: biological process
Evidence codes: IEA electronic annotation

Genes annotated directly (2):
- deoD (purine nucleoside phosphorylase): involved in, IEA
- ymdB (2'-O-acetyl-ADP-ribose deacetylase, regulator of RNase III activity): involved in, IEA

Further genes annotated to more specific terms (13):
- add (adenosine deaminase)
- gsk (inosine/guanosine kinase)
- hpt (hypoxanthine phosphoribosyltransferase)
- metK (methionine adenosyltransferase)
- mtn (5'-methylthioadenosine/S-adenosylhomocysteine nucleosidase)
- purA (adenylosuccinate synthetase)
- rihA (pyrimidine-specific ribonucleoside hydrolase RihA)
- rihB (pyrimidine-specific ribonucleoside hydrolase RihB)
- rihC (ribonucleoside hydrolase RihC)
- xapA (xanthosine phosphorylase)
- xdhA (putative xanthine dehydrogenase molybdenum-binding subunit XdhA)
- xdhB (putative xanthine dehydrogenase FAD-binding subunit XdhB)
- xdhC (putative xanthine dehydrogenase)
